Organism: Mus musculus
Source: MSigDB 2026.2.Mm, Mammalian Phenotype Ontology

Members (7):
- Apoe (apolipoprotein E)
- Hfe (homeostatic iron regulator)
- Srebf2 (sterol regulatory element binding factor 2)
- Dhcr7 (7-dehydrocholesterol reductase)
- Sc5d (sterol-C5-desaturase)
- Mbp (myelin basic protein)
- Npc1 (NPC intracellular cholesterol transporter 1)

Gene set: MP_DECREASED_BRAIN_CHOLESTEROL_LEVEL
less than normal amount in the brain of the principal sterol of vertebrates and the precursor of many steroids, including bile acids and steroid hormones; it is a component of the plasma membrane lipid bilayer and of plasma lipoproteins and can be found in all animal tissues
Exact source: MP:0010161
